normal chromatin silencing at centromere central core
Schizosaccharomyces pombe, PomBase single-locus phenotype annotations

A transcription regulation phenotype observed in the vegetative growth phase of the life cycle in which chromatin silencing is normal (i.e. indistinguishable from wild type) at the centromere central core. Chromatin silencing is the observed effect of processes that repress transcription at the centromere central core, which is normally assembled into CENP-A-containing chromatin.

Identifier: FYPO:0004331
Synonyms: normal centromere central core chromatin silencing; normal chromatin silencing at centromere central core during vegetative growth; normal chromatin silencing at centromeric central core
Parent terms: is a normal chromatin silencing

Genes whose perturbation gives this phenotype (8):
- ago1 (argonaute): ago1delta (deletion, reporter gene assay) PMID:12193640
- chp1 (heterochromatin (HP1) family chromodomain protein Chp1): chp1delta (deletion, transcript expression level) PMID:10766735
- cnp1 (centromere-specific histone H3 CENP-A): cnp1-76 (amino_acid_mutation, Not assayed or wild type, reporter gene assay) PMID:17677001
- csm1 (microtubule-site clamp monopolin complex subunit Csm1/Pcs1): csm1delta (deletion, transcript expression level) PMID:17627824
- dcr1 (dicer): dcr1delta (deletion, reporter gene assay) PMID:12193640
- hip3 (histone chaperone Hip3): hip3delta (deletion, cell growth assay) PMID:16428807
- hrp1 (CENP-A chaperone, CHD family Hrp1): hrp1delta (deletion, reporter gene assay) PMID:15908586
- rdp1 (RNA-directed RNA polymerase (RDRC) Rdp1): rdp1delta (deletion, reporter gene assay) PMID:12193640
